Relations of Homo sapiens FDFT1 in MSigDB transcription factor motif sets, through Pathway Commons

FDFT1 has its expression controlled by SP1 [PMID 7685352].